Pathway: BIOCARTA_MHC_PATHWAY
Species: Homo sapiens
Database: MSigDB C2, Enrichment Map gene sets

Genes (10):
- B2M (beta-2-microglobulin)
- CD74 (CD74 molecule)
- HLA-A (major histocompatibility complex, class I, A)
- HLA-DRB1 (major histocompatibility complex, class II, DR beta 1)
- HLA-DRB3 (major histocompatibility complex, class II, DR beta 3)
- HLA-DRB4 (major histocompatibility complex, class II, DR beta 4)
- HLA-DRB5 (major histocompatibility complex, class II, DR beta 5)
- PSMB6 (proteasome 20S subunit beta 6)
- PSMB9 (proteasome 20S subunit beta 9)
- TAP2 (transporter 2, ATP binding cassette subfamily B member)
